Organism: Sus scrofa
Source: Gene Ontology annotations
Aspect: biological process
Evidence codes: IBA biological aspect of ancestor; IEA electronic annotation

Genes annotated directly (5):
- AOC1: involved in, IEA
- AOC2: involved in, IEA; IBA
- LOC100520329: involved in, IEA; IBA
- LOC110256000: involved in, IEA; IBA
- VCAM1 (vascular cell adhesion molecule 1): involved in, IEA

Further genes annotated to more specific terms (32):
A0A8W4FIZ9 AMD1 AZIN1 AZIN2 COMT DAO DBH DDC DHPS DMGDH EDNRA GCH1 GDE1 HDC HNMT INSM1 LOC100520618 MAOA MAOB ODC1 PAOX PNMT RNF180 SAT1 SAT2
SLC1A1 SMOX SMS SRM TGFB2 TH TOMT

GO term: amine metabolic process
The chemical reactions and pathways involving any organic compound that is weakly basic in character and contains an amino or a substituted amino group. Amines are called primary, secondary, or tertiary according to whether one, two, or three carbon atoms are attached to the nitrogen atom.
Identifier: GO:0009308
Synonyms: amine metabolism; cellular amine metabolic process
Parent terms: is a metabolic process
Child terms with annotated genes: biogenic amine metabolic process (31); ethanolamine metabolic process (1); amine biosynthetic process (19); amine catabolic process (10)
